Organism: Danio rerio
Source: Alliance of Genome Resources curated wild-type expression
Aspect: zebrafish anatomy
Further genes annotated only to more specific terms: 1191

Genes expressed here (520):
- gh1: (Adult, RNA in situ) PMID:35733778; (Adult, RT-PCR) PMID:29196300; 4 more
- qpctla: (Adult, expression assay) PMID:31053140
- acaca: (Adult, RT-PCR) PMID:35427795
- slc39a9 (solute carrier family 39 member 9): (Adult, expression assay) PMID:31053140
- angel1: (Adult, expression assay) PMID:31053140
- si:ch211-212d10.1 (si:ch211-212d10.1): (Adult, expression assay) PMID:31053140
- mtnr1aa: (Adult, RT-PCR) PMID:28295807
- dnajb6a: (Adult, expression assay) PMID:31053140
- fosl2: (Adult, RT-PCR) PMID:36077499
- selenop: (Adult, RT-PCR) PMID:26385780
- igf1rb: (Adult, RT-PCR) PMID:35966057
- pomca: (Adult, RT-PCR) PMID:26385780; (Adult, RT-PCR) PMID:29635430; 3 more
- insl3: (Adult, RT-PCR) PMID:23008798
- dipk1b (divergent protein kinase domain 1B): (Adult, expression assay) PMID:31053140
- igf2a (insulin like growth factor 2a): (Adult, RT-PCR) PMID:35966057
- pde5aa: (Adult, RT-PCR) PMID:31654676
- gnrh3: (Juvenile:Days 45-89, RT-PCR) PMID:34181932; (Adult, RT-PCR) PMID:28400274; 7 more
- hadhb: (Adult, RT-PCR) PMID:18728227
- nme6 (NME/NM23 nucleoside diphosphate kinase 6): (Adult, RT-PCR) PMID:21394481; (Adult, RNA in situ) PMID:21394481
- ercc2: (Adult, RT-PCR) PMID:22187342
- npepl1: (Adult, expression assay) PMID:31053140
- uqcrfs1: (Adult, expression assay) PMID:31053140
- hdac12: (Adult, expression assay) PMID:31053140
- spag1b: (Adult, expression assay) PMID:31053140
- igfbp7: (Adult, RT-PCR) PMID:35966057
- ugt5a1: (Adult, RT-PCR) PMID:24667232
- def6a: (Adult, expression assay) PMID:31053140
- abcc5: (Adult, expression assay) PMID:31053140
- tbl1xr1b: (Adult, expression assay) PMID:31053140
- rxfp1: (Adult, RT-PCR) PMID:23008798
- th (tyrosine hydroxylase): (Adult, RT-PCR) PMID:26385780; (Adult, RT-PCR) PMID:31202720
- appb: (Adult, RT-PCR) PMID:27234028
- ache: (Adult, RT-PCR) PMID:30718621; (Adult, RT-PCR) PMID:24548546
- cdin1: (Adult, expression assay) PMID:31053140
- tpgs1: (Adult, expression assay) PMID:31053140
- scd: (Adult, expression assay) PMID:18728227
- gnb1b: (Adult, expression assay) PMID:31053140
- pmvk: (Adult, RT-PCR) PMID:29408375
- pmch: (Adult, RT-PCR) PMID:29635430; (Adult, RT-PCR) PMID:30951724
- tyrp1b: (Adult, RT-PCR) PMID:27832141
- g3bp2b: (Adult, expression assay) PMID:31053140
- znf1036: (Adult, expression assay) PMID:31053140
- naif1: (Adult, RT-PCR) PMID:35980103
- vtg1: (Adult, mass spec) PMID:31380595; (Adult, mass spec) PMID:37914813; 4 more
- avp: (Adult, RT-PCR) PMID:29635430; (Adult, RT-PCR) PMID:30951724
- ccnb3: (Adult, RT-PCR) PMID:37256068
- igfbp5b: (Adult, RT-PCR) PMID:20081093
- arhgap1: (Adult, expression assay) PMID:31053140
- atf6: (Adult, RT-PCR) PMID:35427795
- tmem240a: (Adult, expression assay) PMID:31053140
- igfbp3: (Adult, RT-PCR) PMID:35966057
- ube4b: (Adult, expression assay) PMID:31053140
- dgat2 (diacylglycerol O-acyltransferase 2): (Adult, RT-PCR) PMID:35427795
- colgalt1b: (Adult, expression assay) PMID:31053140
- slc6a4a: (Adult, RT-PCR) PMID:38416162
- insl5b: (Adult, RT-PCR) PMID:23008798
- rxfp3.3a2: (Adult, RT-PCR) PMID:23008798
- pparaa: (Adult, RT-PCR) PMID:35427795
- paqr8: (Adult, RT-PCR) PMID:28295807
- rxfp3.3b: (Adult, RT-PCR) PMID:23008798
- ttc17: (Adult, expression assay) PMID:31053140
- slc18a2: (Adult, RT-PCR) PMID:38416162
- cyp11a1.1: (Larval:Days 21-29, RNA in situ) PMID:20553901
- sirt1: (Adult, RT-PCR) PMID:26385780
- fosl1b: (Adult, RT-PCR) PMID:36077499
- fosab: (Adult, RT-PCR) PMID:26385780; (Adult, RT-PCR) PMID:36077499
- cdnf: (Adult, RT-PCR) PMID:32631936
- nsg2: (Adult, expression assay) PMID:31053140
- mbpa: (Adult, RT-PCR) PMID:26385780
- ptgdsb.1: (Adult, RT-PCR) PMID:20362066; (Adult, RT-PCR) PMID:26385780
- buc: (Juvenile:Days 30-44, RT-PCR) PMID:19249209
- cldna: (Adult, expression assay) PMID:31053140
- eef1a1l1: (Adult, RT-PCR) PMID:21281742
- esr1: (Adult, RT-PCR) PMID:26385780; (Adult, RT-PCR) PMID:29408375; 2 more
- adcyap1b: (Adult, RT-PCR) PMID:30951724
- cog7: (Adult, expression assay) PMID:31053140
- bloc1s6: (Adult, expression assay) PMID:31053140
- tmem62: (Adult, expression assay) PMID:31053140
- tph1a: (Adult, RT-PCR) PMID:38416162
- si:dkey-206p8.1: (Adult, expression assay) PMID:31053140
- mycb: (Adult, RT-PCR) PMID:29996093
- nars2: (Adult, expression assay) PMID:31053140
- si:ch211-202h22.10: (Adult, expression assay) PMID:31053140
- sult1st7 (sulfotransferase family 1, cytosolic sulfotransferase 7): (Adult, RT-PCR) PMID:18632167
- gapdhs: (Adult, RT-PCR) PMID:21281742
- rxfp3.2a: (Adult, RT-PCR) PMID:23008798
- pvalb8: (Adult, RT-PCR) PMID:24548546
- vtg3: (Adult, mass spec) PMID:31380595; (Adult, mass spec) PMID:37914813; 3 more
- cpt1b: (Adult, RT-PCR) PMID:18760846
- camk1b (calcium/calmodulin dependent protein kinase Ib): (Adult, expression assay) PMID:31053140
- vtg6: (Adult, mass spec) PMID:31380595; (Adult, mass spec) PMID:37914813; 1 more
- npffr1l1: (Adult, RT-PCR) PMID:33485851
- sox10: (Adult, RT-PCR) PMID:27832141
- bmp15: (Adult, RT-PCR) PMID:28295807
- pmchl: (Adult, RT-PCR) PMID:26385780
- foxd3: (Adult, RT-PCR) PMID:27832141
- copg2: (Adult, expression assay) PMID:31053140
- myom1b: (Adult, expression assay) PMID:31053140
- fabp7a: (Adult, expression assay) PMID:18728227
- mansc1: (Adult, expression assay) PMID:31053140
- ptges (prostaglandin E synthase): (Adult, RT-PCR) PMID:29408375
- etv5a (ETS variant transcription factor 5a): (Adult, expression assay) PMID:31053140
- tmem204: (Adult, expression assay) PMID:31053140
- fosl1a (FOS like 1, AP-1 transcription factor subunit a): (Adult, RT-PCR) PMID:36077499
- fastkd3: (Adult, expression assay) PMID:31053140
- tph1b: (Adult, RT-PCR) PMID:38416162
- frmd4bb: (Adult, expression assay) PMID:31053140
- apoeb: (Adult, RT-PCR) PMID:27234028; (Adult, RT-PCR) PMID:29408375
- amh: (Adult, RT-PCR) PMID:29272351
- nme7: (Adult, RT-PCR) PMID:21394481
- rxfp3.2b: (Adult, RT-PCR) PMID:23008798
- synprb: (Adult, RT-PCR) PMID:26385780
- kiss2: (Adult, RNA in situ) PMID:33763023; (Juvenile:Days 45-89, RT-PCR) PMID:34181932; 8 more
- rnaseh2c: (Adult, expression assay) PMID:31053140
- appa: (Adult, RT-PCR) PMID:27234028
- entpd4: (Adult, expression assay) PMID:31053140
- igf2b: (Adult, RT-PCR) PMID:35966057
- hspa5: (Adult, RT-PCR) PMID:35427795
- mtx2: (Adult, expression assay) PMID:31053140
- dync1i2b: (Adult, expression assay) PMID:31053140
- clu: (Adult, RT-PCR) PMID:21385939
- cyp2aa1: (Adult, RT-PCR) PMID:23726801
- vtg4: (Adult, mass spec) PMID:31380595; (Adult, RT-PCR) PMID:31380595
- gabbr1a (gamma-aminobutyric acid type B receptor subunit 1a): (Adult, RT-PCR) PMID:26385780
- micu1: (Adult, expression assay) PMID:31053140
- foxn3: (Adult, RT-PCR) PMID:29996093
- prl: (Adult, RT-PCR) PMID:29196300; (Adult, RNA in situ) PMID:35733778
- rbx1: (Adult, expression assay) PMID:31053140
- psen2: (Adult, RT-PCR) PMID:29408375; (Adult, RT-PCR) PMID:27234028
- ndfip1l (Nedd4 family interacting protein 1, like): (Adult, expression assay) PMID:31053140
- lmo4la: (Adult, RT-PCR) PMID:24548546
- ist1: (Adult, expression assay) PMID:31053140
- cyp19a1b: (Adult, RT-PCR) PMID:26385780; (Adult, RT-PCR) PMID:39475794; 2 more
- adhfe1 (alcohol dehydrogenase iron containing 1): (Adult, RT-PCR) PMID:24594943
- ppargc1b: (Adult, RT-PCR) PMID:24548546
- tmem65 (transmembrane protein 65): (Adult, expression assay) PMID:31053140
- ap1b1: (Adult, expression assay) PMID:31053140
- ostc: (Adult, expression assay) PMID:31053140
- fshr: (Adult, RT-PCR) PMID:28295807
- zgc:194906: (Adult, expression assay) PMID:31053140
- si:ch73-236c18.5: (Adult, expression assay) PMID:31053140
- nfkbiaa: (Adult, RT-PCR) PMID:37256068
- syt7b: (Adult, expression assay) PMID:31053140
- cga (glycoprotein hormones, alpha polypeptide): (Adult, RT-PCR) PMID:29635430; (Adult, RT-PCR) PMID:30951724
- rxfp3: (Adult, RT-PCR) PMID:23008798
- cdc42l: (Adult, expression assay) PMID:31053140
- maf1a: (Adult, RT-PCR) PMID:29408375
- ap5z1: (Adult, expression assay) PMID:31053140
- ndrg2: (Adult, expression assay) PMID:31053140
- si:ch73-173p19.1: (Adult, expression assay) PMID:31053140
- ephb4a: (Adult, expression assay) PMID:31053140
- rhot2: (Adult, expression assay) PMID:31053140
- ppp2r1bb: (Adult, expression assay) PMID:31053140
- nfe2l2a: (Adult, RT-PCR) PMID:35427795
- ugt5c2: (Adult, RT-PCR) PMID:24667232
- sdhdb: (Adult, expression assay) PMID:31053140
- oclna (occludin a): (Adult, RT-PCR) PMID:29574160
- frs3: (Adult, expression assay) PMID:31053140
- npffr1l3: (Adult, RT-PCR) PMID:33485851
- znf831: (Adult, expression assay) PMID:31053140
- ptgs2b: (Adult, RT-PCR) PMID:26385780
- ugt5a4: (Adult, RT-PCR) PMID:24667232
- atp6v0b: (Adult, expression assay) PMID:31053140
- slc24a5: (Adult, RT-PCR) PMID:27832141
- fam169ab: (Adult, expression assay) PMID:31053140
- myca: (Adult, RT-PCR) PMID:33582286
- pcdh1g27: (Adult, expression assay) PMID:31053140
- atad5b: (Adult, expression assay) PMID:31053140
- fto: (Adult, RT-PCR) PMID:39414090
- scg2a: (Adult, RNA in situ) PMID:29635430; (Adult, RT-PCR) PMID:29635430; 1 more
- pid1: (Adult, expression assay) PMID:31053140
- maoa: (Adult, RT-PCR) PMID:38416162
- rxfp3.3a3 (relaxin family peptide receptor 3.3a3): (Adult, RT-PCR) PMID:23008798
- ora2: (Adult, RNA in situ) PMID:17440615
- snrpa1: (Adult, expression assay) PMID:31053140
- abce1: (Adult, expression assay) PMID:31053140
- pklr: (Adult, RT-PCR) PMID:18728227
- tp73: (Adult, RT-PCR) PMID:40349461
- lhb (luteinizing hormone subunit beta): (Adult, RNA in situ) PMID:35733778; (Larval:Days 21-29, RNA in situ) PMID:22116804; 10 more
- rnf146: (Adult, expression assay) PMID:31053140
- rplp2a: (Adult, expression assay) PMID:31053140
- ccr6a: (Adult, expression assay) PMID:31053140
- ugt5a5: (Adult, RT-PCR) PMID:24667232
- sv2: (Adult, expression assay) PMID:31053140
- tbc1d12b: (Adult, expression assay) PMID:31053140
- garre1: (Adult, expression assay) PMID:31053140
- pcnx4: (Adult, expression assay) PMID:31053140
- ctps1a: (Adult, expression assay) PMID:31053140
- ebf2: (Adult, expression assay) PMID:31053140
- hapstr1a: (Adult, expression assay) PMID:31053140
- samtor: (Adult, expression assay) PMID:31053140
- npy: (Adult, RT-PCR) PMID:30718621; (Adult, RT-PCR) PMID:29635430; 2 more
- adcyap1a: (Adult, RT-PCR) PMID:30951724; (Adult, RT-PCR) PMID:29635430
- ptgs2a: (Adult, RT-PCR) PMID:26385780
- hmox1a: (Adult, RT-PCR) PMID:29574160
- dlst: (Adult, expression assay) PMID:31053140
- kitb: (Adult, RT-PCR) PMID:27832141
- nnt: (Adult, expression assay) PMID:31053140
- ppp2r5ea: (Adult, expression assay) PMID:31053140
- atp5mc1: (Adult, expression assay) PMID:31053140
- gnrh2: (Adult, RT-PCR) PMID:28400274; (Juvenile:Days 45-89, RT-PCR) PMID:34181932; 5 more
- sox11a: (Adult, RT-PCR) PMID:33061816
- vtg7: (Adult, mass spec) PMID:31380595; (Adult, mass spec) PMID:37914813; 1 more
- dlgap2b: (Adult, expression assay) PMID:31053140
- cby1: (Adult, RT-PCR) PMID:33131181
- inpp4ab: (Adult, expression assay) PMID:31053140
- tnfa: (Adult, RT-PCR) PMID:29408375; (Adult, RT-PCR) PMID:35427795
- abcb8: (Adult, expression assay) PMID:31053140
- ddc: (Adult, RT-PCR) PMID:38416162
- kcnk2b: (Adult, RT-PCR) PMID:29074372
- foxl2a: (Adult, RT-PCR) PMID:29272351
- dio1: (Adult, RT-PCR) PMID:26385780
- igf3: (Adult, RT-PCR) PMID:35966057
- igf1 (insulin like growth factor 1): (Adult, RT-PCR) PMID:29408375; (Adult, RT-PCR) PMID:30951724; 3 more
- ora1: (Adult, RNA in situ) PMID:17440615
- prkg1a: (Adult, expression assay) PMID:31053140
- mtnr1ab: (Adult, RT-PCR) PMID:28295807
- lhcgr: (Adult, RT-PCR) PMID:28295807
- slc25a12: (Adult, expression assay) PMID:31053140
- ilf2: (Adult, expression assay) PMID:31053140
- tshba: (Adult, RNA in situ) PMID:35733778
- mc4r (melanocortin 4 receptor): (Adult, RT-PCR) PMID:31202720
- znf1016: (Adult, expression assay) PMID:31053140
- si:dkey-23a13.11: (Adult, expression assay) PMID:31053140
- rxfp3.3a1: (Adult, RT-PCR) PMID:23008798
- lzts1: (Adult, expression assay) PMID:31053140
- nr3c1: (Adult, RT-PCR) PMID:30718621
- cyp2aa2: (Adult, RT-PCR) PMID:23726801
- mffa: (Adult, expression assay) PMID:31053140
- gpr137ba: (Adult, expression assay) PMID:31053140
- kcnk10b: (Adult, RT-PCR) PMID:29074372
- usp38: (Adult, expression assay) PMID:31053140
- msantd1: (Adult, RT-PCR) PMID:35980103
- nek10 (NIMA-related kinase 10): (Adult, expression assay) PMID:31053140
- zdhhc12a: (Adult, expression assay) PMID:31053140
- nipa2: (Adult, expression assay) PMID:31053140
- tyr: (Adult, RT-PCR) PMID:31202720; (Adult, RT-PCR) PMID:27832141
- fam131bb: (Adult, expression assay) PMID:31053140
- igfbp2a: (Adult, RT-PCR) PMID:24548546
- nfkb2: (Adult, RT-PCR) PMID:35427795
- tac1: (Adult, RNA in situ) PMID:33763023; (Adult, immunohistochemistry) PMID:33763023
- nlrb5: (Adult, expression assay) PMID:31053140
- agrp: (Adult, RT-PCR) PMID:29635430; (Adult, RT-PCR) PMID:30951724; 1 more
- sox9a (SRY-box transcription factor 9a): (Adult, RT-PCR) PMID:29272351
- chd9: (Adult, expression assay) PMID:31053140
- mitfa (melanocyte inducing transcription factor a): (Adult, RT-PCR) PMID:27832141
- tgif1: (Adult, expression assay) PMID:31053140
- tyrp1a: (Adult, RT-PCR) PMID:27832141
- arl6ip1: (Adult, expression assay) PMID:31053140
- adh5: (Adult, RT-PCR) PMID:24594943
- pomt1: (Adult, RT-PCR) PMID:20466645
- mt-co1: (Adult, RT-PCR) PMID:18760846
- atp5mc3b: (Adult, expression assay) PMID:31053140
- cebpa: (Adult, RT-PCR) PMID:30279329
- mc3r: (Adult, RT-PCR) PMID:31202720
- xpr1a: (Adult, expression assay) PMID:31053140
- igf1ra: (Adult, RT-PCR) PMID:35966057
- gpat4: (Adult, expression assay) PMID:31053140
- doc2a: (Adult, expression assay) PMID:31053140
- tjp1a: (Adult, RT-PCR) PMID:29574160
- thumpd1: (Adult, expression assay) PMID:31053140
- sox11b: (Adult, RT-PCR) PMID:33061816
- ugt5a3: (Adult, RT-PCR) PMID:24667232
- vip: (Adult, immunohistochemistry) PMID:34978328; (Adult, RNA in situ) PMID:34978328
- asip1: (Adult, RT-PCR) PMID:27832141
- fosaa: (Adult, RT-PCR) PMID:36077499
- harbi1 (harbinger transposase derived 1): (Adult, RT-PCR) PMID:35980103
- esd: (Adult, expression assay) PMID:31053140
- srebf1: (Adult, RT-PCR) PMID:30279329; (Adult, RT-PCR) PMID:29408375
- sfxn3: (Adult, expression assay) PMID:31053140
- rln3b: (Adult, RT-PCR) PMID:23008798
- cyyr1: (Adult, RT-PCR) PMID:21281742
- ctnnb1 (catenin beta 1): (Adult, RT-PCR) PMID:29408375
- igfbp5a: (Adult, RT-PCR) PMID:20081093
- gnrhr3: (Adult, RT-PCR) PMID:28400274
- zranb1a: (Adult, expression assay) PMID:31053140
- rxfp2b: (Adult, RT-PCR) PMID:23008798
- rnf215: (Adult, expression assay) PMID:31053140
- ahr1a: (Adult, RT-PCR) PMID:29408375
- apoea: (Adult, RT-PCR) PMID:27234028
- tmem179aa: (Adult, expression assay) PMID:31053140
- mc1r: (Adult, RT-PCR) PMID:27832141
- casp9 (caspase 9, apoptosis-related cysteine peptidase): (Adult, RT-PCR) PMID:35427795
- gper1: (Adult, RT-PCR) PMID:29408375
- mfap4.2: (Adult, expression assay) PMID:31053140
- rpn2: (Adult, expression assay) PMID:31053140
- smurf2: (Adult, RT-PCR) PMID:24548546
- elovl2: (Adult, RT-PCR) PMID:29408375
- cyp1a: (Adult, RT-PCR) PMID:29408375
- si:cabz01036006.1: (Adult, expression assay) PMID:31053140
- cldn1: (Adult, RT-PCR) PMID:29574160
- acadl: (Adult, RT-PCR) PMID:18760846
- notum2: (Adult, expression assay) PMID:31053140
- apoa4b.1: (Adult, expression assay) PMID:18728227
- casp3b (caspase 3, apoptosis-related cysteine peptidase b): (Adult, RT-PCR) PMID:37256068
- si:ch211-67f24.7: (Adult, expression assay) PMID:31053140
- ccng1: (Adult, expression assay) PMID:31053140
- sod3b: (Adult, RT-PCR) PMID:26385780
- npvf: (Adult, RT-PCR) PMID:31202720; (Adult, RT-PCR) PMID:30951724; 3 more
- sh3bp5a: (Adult, expression assay) PMID:31053140
- dio2: (Adult, RT-PCR) PMID:26385780; (Adult, RT-PCR) PMID:29408375
- slc2a13b (solute carrier family 2 member 13b): (Adult, expression assay) PMID:31053140
- kiss1: (Juvenile:Days 45-89, RT-PCR) PMID:34181932; (Adult, RT-PCR) PMID:39475794; 7 more
- fosb: (Adult, RT-PCR) PMID:36077499
- ftr83: (Adult, expression assay) PMID:31053140
- actb1: (Adult, RT-PCR) PMID:18760846
- slc13a5a: (Adult, expression assay) PMID:31053140
- fbp1a: (Adult, RT-PCR) PMID:18728227
- mid2: (Adult, RT-PCR) PMID:21789205
- mtf1: (Adult, RT-PCR) PMID:26385780
- tlcd4a (TLC domain containing 4a): (Adult, expression assay) PMID:31053140
- gnrhr2: (Adult, RT-PCR) PMID:28400274
- nme2b.2: (Adult, RT-PCR) PMID:21394481
- hsp90aa1.1: (Adult, RT-PCR) PMID:35427795
- acadvl: (Adult, RT-PCR) PMID:18760846
- mos: (Adult, northern) PMID:20103830
- ptges2: (Adult, RT-PCR) PMID:20362066; (Adult, RT-PCR) PMID:26385780
- hcrt: (Adult, RT-PCR) PMID:30951724; (Adult, RT-PCR) PMID:31202720; 2 more
- ins: (Adult, RT-PCR) PMID:35966057
- lepr: (Adult, RT-PCR) PMID:34265742
- si:ch211-235i11.4: (Adult, expression assay) PMID:31053140
- casp3a: (Adult, RT-PCR) PMID:29408375; (Adult, RT-PCR) PMID:35427795
- ccdc6a (coiled-coil domain containing 6a): (Adult, expression assay) PMID:31053140
- slco3a1a: (Adult, expression assay) PMID:31053140
- gfap: (Adult, RT-PCR) PMID:26385780; (Adult, RT-PCR) PMID:29408375
- sult3st1: (Adult, RT-PCR) PMID:18644423
- gabbr1b: (Adult, RT-PCR) PMID:26385780
- slc6a3 (solute carrier family 6 member 3): (Adult, RT-PCR) PMID:18499199
- xiap: (Adult, RT-PCR) PMID:29408375
- kcnab1b: (Adult, expression assay) PMID:31053140
- th2: (Adult, RT-PCR) PMID:31202720
- zer1 (zyg-11 related, cell cycle regulator): (Adult, expression assay) PMID:31053140
- esr2a: (Adult, RT-PCR) PMID:29408375; (Adult, RT-PCR) PMID:26385780; 2 more
- tp63: (Adult, RT-PCR) PMID:40349461
- fbxo4: (Adult, expression assay) PMID:31053140
- nme2b.1: (Adult, RNA in situ) PMID:21394481; (Adult, RT-PCR) PMID:21394481
- fabp10a: (Adult, RT-PCR) PMID:18760846
- casp8: (Adult, RT-PCR) PMID:29408375
- nme2a: (Adult, RT-PCR) PMID:21394481
- si:ch211-215a10.4: (Adult, expression assay) PMID:31053140
- igfbp1b (insulin like growth factor binding protein 1b): (Adult, RT-PCR) PMID:35966057
- kdm3b: (Adult, expression assay) PMID:31053140
- elovl5: (Adult, RT-PCR) PMID:18728227
- rxfp2a: (Adult, RT-PCR) PMID:23008798
- prkg1b: (Adult, expression assay) PMID:31053140
- pomt2: (Adult, RT-PCR) PMID:20466645; (Adult, expression assay) PMID:31053140
- hipk1a: (Adult, expression assay) PMID:31053140
- rln1: (Adult, RT-PCR) PMID:23008798
- acox1: (Adult, RT-PCR) PMID:30279329; (Adult, RT-PCR) PMID:18760846
- tac3a: (Juvenile:Days 45-89, RT-PCR) PMID:34181932; (Adult, RT-PCR) PMID:29635430; 1 more
- baxa: (Adult, RT-PCR) PMID:26385780
- znf1021: (Adult, expression assay) PMID:31053140
- cyp19a1a: (Adult, RT-PCR) PMID:26385780; (Adult, RT-PCR) PMID:35727817; 3 more
- gnrhr1: (Adult, RT-PCR) PMID:28400274
- nr5a2: (Adult, western) PMID:18950725; (Adult, RT-PCR) PMID:18950725
- psmb5: (Adult, expression assay) PMID:31053140; (Adult, RT-PCR) PMID:18728227
- xpot: (Adult, expression assay) PMID:31053140
- socs3a: (Adult, RT-PCR) PMID:34265742; (Adult, RT-PCR) PMID:33582286
- npffr1l2: (Adult, RT-PCR) PMID:33485851
- fasn: (Adult, RT-PCR) PMID:35427795
- cp: (Adult, western) PMID:23413775
- msantd4: (Adult, RT-PCR) PMID:35980103
- fshb: (Juvenile:Days 30-44, RNA in situ) PMID:22116804; (Larval:Days 21-29, RNA in situ) PMID:22116804; 8 more
- cpt1aa: (Adult, RT-PCR) PMID:35427795
- vtg2: (Adult, mass spec) PMID:31380595; (Adult, mass spec) PMID:37914813; 3 more
- rxfp2l: (Adult, RT-PCR) PMID:23008798
- pck1: (Adult, RT-PCR) PMID:35966057
- mcoln1b: (Adult, expression assay) PMID:31053140
- ar: (Adult, RT-PCR) PMID:26385780; (Adult, RT-PCR) PMID:29408375
- lipea: (Adult, RT-PCR) PMID:35427795
- gyg1a: (Adult, expression assay) PMID:31053140
- wt1a: (Adult, RT-PCR) PMID:26385780
- pdzrn3a: (Adult, expression assay) PMID:31053140
- tp53: (Adult, RT-PCR) PMID:40349461
- nqo1: (Adult, RT-PCR) PMID:29574160
- eeig1a: (Adult, expression assay) PMID:31053140
- ppm1h (protein phosphatase, Mg2+/Mn2+ dependent, 1H): (Adult, expression assay) PMID:31053140
- gstp1.2: (Adult, RT-PCR) PMID:28621814
- cspg5a (chondroitin sulfate proteoglycan 5a): (Adult, expression assay) PMID:31053140
- eif3f: (Adult, expression assay) PMID:31053140
- zyg11: (Adult, expression assay) PMID:31053140
- psen1: (Adult, RT-PCR) PMID:27234028; (Adult, RT-PCR) PMID:31978074; 1 more
- spx: (Adult, RT-PCR) PMID:30951724; (Adult, RT-PCR) PMID:29635430
- tmem135: (Adult, expression assay) PMID:31053140
- slc25a5: (Adult, expression assay) PMID:31053140; (Adult, RT-PCR) PMID:21281742
- zgc:173624: (Adult, expression assay) PMID:31053140
- gpr155b: (Adult, expression assay) PMID:31053140
- sod2: (Adult, RT-PCR) PMID:26385780; (Adult, RT-PCR) PMID:39114488
- nab1a: (Adult, expression assay) PMID:31053140
- hsd11b2: (Adult, RT-PCR) PMID:30718621
- pde4d: (Adult, expression assay) PMID:31053140
- scube1: (Adult, expression assay) PMID:31053140
- gnrhr4: (Adult, RT-PCR) PMID:28400274
- xkr6b: (Adult, expression assay) PMID:31053140
- msantd2: (Adult, RT-PCR) PMID:35980103
- dnpep: (Adult, expression assay) PMID:31053140
- nfyba: (Adult, expression assay) PMID:31053140
- adh8a: (Adult, RT-PCR) PMID:24594943
- igf2bp3: (Adult, RT-PCR) PMID:24548546
- uqcrc2a: (Adult, expression assay) PMID:31053140
- mmp9: (Adult, expression assay) PMID:18728227
- senp6a: (Adult, expression assay) PMID:31053140
- tada2b: (Adult, expression assay) PMID:31053140
- kita: (Adult, RT-PCR) PMID:27832141
- nck1a (NCK adaptor protein 1a): (Adult, expression assay) PMID:31053140
- mt2: (Adult, RT-PCR) PMID:18754393
- si:ch211-59p23.1: (Adult, expression assay) PMID:31053140
- acadm (acyl-CoA dehydrogenase medium chain): (Adult, RT-PCR) PMID:18760846; (Adult, RT-PCR) PMID:30279329
- chst12a: (Adult, expression assay) PMID:31053140
- ctnna2: (Adult, expression assay) PMID:31053140
- faim2a: (Adult, expression assay) PMID:31053140
- mpi: (Adult, expression assay) PMID:31053140
- mt-atp6 (ATP synthase 6, mitochondrial): (Adult, RT-PCR) PMID:18760846
- fbxo8: (Adult, expression assay) PMID:31053140
- tmem185a: (Adult, expression assay) PMID:31053140
- nucb2a: (Adult, RT-PCR) PMID:30951724
- ctxn1: (Adult, expression assay) PMID:31053140
- ensaa (endosulfine alpha a): (Adult, expression assay) PMID:31053140
- adh8b: (Adult, RT-PCR) PMID:24594943
- dct: (Adult, RT-PCR) PMID:27832141
- h3f3d: (Adult, expression assay) PMID:31053140
- eif3ea: (Adult, RT-PCR) PMID:18728227
- bcl2a: (Adult, RT-PCR) PMID:18760846; (Adult, RT-PCR) PMID:35427795
- dph6: (Adult, expression assay) PMID:31053140
- hamp: (Adult, RT-PCR) PMID:33582286
- gpr3: (Adult, expression assay) PMID:31053140
- sall4: (Adult, expression assay) PMID:31053140
- mtus1a: (Adult, expression assay) PMID:31053140
- sod1: (Adult, RT-PCR) PMID:26385780; (Adult, RT-PCR) PMID:35427795
- stat5a (signal transducer and activator of transcription 5a): (Adult, RT-PCR) PMID:36995466
- actb2: (Adult, RT-PCR) PMID:21281742
- pgd: (Adult, RT-PCR) PMID:29574160
- sema6bb: (Adult, expression assay) PMID:31053140
- xbp1: (Adult, RT-PCR) PMID:35427795; (Adult, northern) PMID:11685580
- irx3a: (Adult, RT-PCR) PMID:39414090
- si:ch211-235i11.5 (si:ch211-235i11.5): (Adult, expression assay) PMID:31053140
- fan1: (Adult, expression assay) PMID:31053140
- clcn3: (Adult, expression assay) PMID:31053140
- si:dkey-81h8.1: (Adult, expression assay) PMID:31053140
- mir214a: (Juvenile:Days 45-89, RT-PCR) PMID:29487295
- si:ch1073-291c23.2: (Adult, expression assay) PMID:31053140
- rln3a: (Adult, RT-PCR) PMID:23008798
- mpc1: (Adult, expression assay) PMID:31053140
- pyroxd1: (Adult, expression assay) PMID:31053140
- elp2: (Adult, expression assay) PMID:31053140
- thrb: (Adult, RT-PCR) PMID:29408375
- htr1ab: (Adult, RT-PCR) PMID:38416162
- insl5a: (Adult, RT-PCR) PMID:23008798
- gpx1a: (Adult, RT-PCR) PMID:35427795
- asb12a: (Adult, expression assay) PMID:31053140
- sox9b: (Larval:Days 21-29, RNA in situ) PMID:20553901
- il1b: (Adult, RT-PCR) PMID:35427795; (Adult, RT-PCR) PMID:37256068
- cyp20a1: (Adult, RT-PCR) PMID:26853319
- hs3st3b1b: (Adult, expression assay) PMID:31053140
- cyth4b: (Adult, expression assay) PMID:31053140
- cat: (Adult, RT-PCR) PMID:35427795
- serinc1: (Adult, expression assay) PMID:31053140
- pparab: (Adult, RT-PCR) PMID:30279329
- dhrs7: (Adult, expression assay) PMID:31053140
- oxt: (Adult, RT-PCR) PMID:30951724
- htr1aa: (Adult, RT-PCR) PMID:38416162
- gck: (Adult, expression assay) PMID:18728227
- acyp1: (Adult, expression assay) PMID:31053140
- nme3: (Adult, RT-PCR) PMID:21394481; (Adult, RNA in situ) PMID:21394481
- pip4p1a: (Adult, expression assay) PMID:31053140
- trim59: (Adult, RT-PCR) PMID:21789205
- rpl30 (ribosomal protein L30): (Adult, expression assay) PMID:31053140
- ubr2: (Adult, expression assay) PMID:31053140
- comta: (Adult, RT-PCR) PMID:21371608
- sdr42e1: (Adult, expression assay) PMID:31053140
- rps6kl1: (Adult, expression assay) PMID:31053140
- tac3b: (Juvenile:Days 45-89, RT-PCR) PMID:34181932; (Adult, RT-PCR) PMID:31202720
- akirin2: (Adult, expression assay) PMID:31053140
- atp6v0a1b: (Adult, expression assay) PMID:31053140
- ucp2: (Adult, RT-PCR) PMID:18760846
- si:dkey-21a6.5: (Adult, expression assay) PMID:31053140
- slc6a4b: (Adult, RT-PCR) PMID:38416162
- esr2b: (Adult, RT-PCR) PMID:26385780; (Adult, RT-PCR) PMID:29408375; 2 more
- pnpo (pyridoxamine 5'-phosphate oxidase): (Adult, RT-PCR) PMID:31616300
- lrrfip1b: (Adult, expression assay) PMID:31053140
- ugt5c3 (UDP glucuronosyltransferase 5 family, polypeptide C3): (Adult, RT-PCR) PMID:24667232
- atp5pd (ATP synthase peripheral stalk subunit d): (Adult, expression assay) PMID:31053140
- ddit3: (Adult, RT-PCR) PMID:35427795
- hbba2 (hemoglobin, beta adult 2): (Adult, expression assay) PMID:18728227
- pde5ab: (Adult, RT-PCR) PMID:31654676
- atp6v0a2a: (Adult, expression assay) PMID:31053140
- pum3 (pumilio RNA-binding family member 3): (Adult, expression assay) PMID:31053140
- slc9a7: (Adult, expression assay) PMID:31053140
- ppp1cab: (Adult, expression assay) PMID:31053140
- hbbe1.1: (Adult, western) PMID:23413775
- cygb2: (Adult, expression assay) PMID:31053140
- elavl3: (Adult, RT-PCR) PMID:26385780
- pparg: (Adult, RT-PCR) PMID:35427795; (Adult, RT-PCR) PMID:32493999; 2 more
- tmed1b: (Adult, expression assay) PMID:31053140
- tgfb1a: (Adult, RT-PCR) PMID:28295807
- ddx49: (Adult, expression assay) PMID:31053140
- rabggtb: (Adult, expression assay) PMID:31053140
- vtg5: (Adult, RT-PCR) PMID:31380595; (Adult, mass spec) PMID:31380595; 1 more
- hepacam2: (Adult, expression assay) PMID:31053140
- daglb: (Adult, expression assay) PMID:31053140
- igfbp1a: (Adult, RT-PCR) PMID:35966057
- atp5f1b: (Adult, expression assay) PMID:31053140
- ror2: (Adult, expression assay) PMID:31053140
- marchf7: (Adult, expression assay) PMID:31053140
- nme4: (Adult, RNA in situ) PMID:21394481; (Adult, RT-PCR) PMID:21394481
- cdan1 (codanin 1): (Adult, expression assay) PMID:31053140
- ldlra: (Adult, RT-PCR) PMID:29408375
- kcnk10a: (Adult, RT-PCR) PMID:29074372
- cplx3b (complexin 3b): (Adult, expression assay) PMID:31053140
- tph2: (Adult, RT-PCR) PMID:38416162
- mt-nd1: (Adult, RT-PCR) PMID:18760846
- si:dkey-16p6.1: (Adult, expression assay) PMID:31053140
- kdm4c: (Adult, expression assay) PMID:31053140
- ddx4: (Juvenile:Days 30-44, RT-PCR) PMID:19249209
- ccr10: (Adult, expression assay) PMID:31053140
- sult3st2: (Adult, RT-PCR) PMID:18644423
- pnpla2: (Adult, RT-PCR) PMID:35427795
- lgals8b: (Adult, expression assay) PMID:31053140
- tnfrsf9a (tumor necrosis factor receptor superfamily, member 9a): (Adult, RT-PCR) PMID:37256068
- asb13b (ankyrin repeat and SOCS box containing 13b): (Adult, expression assay) PMID:31053140

Structure: female organism
Gonochoristic organism that can produce female gametes.
Identifier: ZFA:0000303
Parent terms: is a whole organism
Child terms with annotated genes: ovary (1345)
